plasminogen activation
Canis lupus familiaris, Gene Ontology annotations

The process in which inactive plasminogen is processed to active plasmin. This process includes cleavage at an internal Arg-Val site to form an N-terminal A-chain and C-terminal B-chain held together by a disulfide bond, and can include further proteolytic cleavage events to remove the preactivation peptide.

Identifier: GO:0031639
Synonyms: cleavage of plasminogen to plasmin
Parent terms: is a zymogen activation
Aspect: biological process
Evidence codes: IBA biological aspect of ancestor; IEA electronic annotation

Genes annotated directly (3):
- A0A8I3MXZ2: involved in, IEA; IBA
- PLAT (plasminogen activator, tissue type): involved in, IEA; IBA
- TMPRSS9 (transmembrane serine protease 9): involved in, IBA

Genes annotated directly: involved in, IEA (5):
FGG, APOH, PGK1, FGB, PLAU
